RNA catabolic process (GO:0006401)
Drosophila melanogaster, FlyEnrichr library GO Biological Process GeneRIF Predicted zscore

Set type: genes predicted for the term from their co-expression with genes already linked to it

Genes (30):
- yem (yemanuclein)
- rig (rigor mortis)
- mu2 (mutator 2)
- Ranbp21 (Ranbp21)
- feo (fascetto)
- mus101 (mutagen-sensitive 101)
- dup (double parked)
- srl (spargel)
- Cenp-C (Centromeric protein-C)
- Nup154 (Nucleoporin 154kD)
- Rbf (Retinoblastoma-family protein)
- Pcl (Polycomblike)
- spd-2 (spindle defective 2)
- msk (moleskin)
- Girdin (girdin)
- del (deadlock)
- elg1 (enhanced level of genomic instability 1)
- Sas-4 (Spindle assembly abnormal 4)
- Acf (ATP-dependent chromatin assembly factor large subunit)
- Hira (hira)
- Bap170 (Brahma associated protein 170kD)
- Marcal1 (Marcal1)
- asp (abnormal spindle)
- CoRest (CoRest)
- Nup358 (Nucleoporin 358kD)
- CycE (Cyclin E)
- woc (without children)
- PolH (DNA polymerase eta)
- Blm (Bloom syndrome helicase)
- nito (spenito)
